Organism: Homo sapiens
Source: Harmonizome dataset GO Biological Process Annotations 2015
Set type: biological process

Genes (30):
ABL1, BCL2L12, BCL6, BMAL1, BMPR1A, CDK6, CDKN2A, FOXM1, FZR1, HMGA1, HMGA2, ING2, LMNA, MARCHF5, MIF, NEK4, NEK6, NUAK1, PNPT1, PTEN, RSL1D1, SIRT1, TERF2, TERT, TP53,
TWIST1, VASH1, WNT1, ZKSCAN3, ZNF277

Gene list: regulation of cell aging
Any process that modulates the rate, frequency, or extent of cell aging. Cell aging is the progression of the cell from its inception to the end of its lifespan. (Gene Ontology, GO_0090342)
Link: http://amigo.geneontology.org/amigo/term/GO:0090342
